Organism: Homo sapiens
Source: GTRD 20.06 (part 3 of 6)
Method: at least one ChIP-seq meta-cluster of the factor in the promoter, -1000 to +100 bp from the transcription start site

Bound genes, continued:
EHMT1, AVL9, FMNL1, LOC127814295, ENSG00000257512, LDLRAP1, CD68, BCAN, AUNIP, AP001025.1, CD163L1, SLC17A6, GPATCH8, NDUFAF8, AC097641.2, ANO4, POGLUT1, EIF3M, APBB1IP, HOXC8, TMEM134, PSMB4, RBMXL1, RAB14, H2AX,
SLCO5A1, TRIM67, DNAJB14, CCDC13, ENSG00000265008, NUDT13, MRPS31, ENSG00000258469, ZNF232, TXNDC5, SHLD2, OAZ1, ENSG00000254854, STIL, RNU6-884P, AC008875.1, ENSG00000232480, LUM, ZNF701, ABHD10, SLC16A6, HIF1A, AC021242.3, ANXA8L1, MIR4435-2HG,
EPS8L2, LINC02168, PCCA, GPR199P, ENSG00000235308, TUBA4A, HARS1, PCLAF, TMEM167A, MIR3074, SYTL2, ENSG00000280023, MTRES1, ENSG00000106540, EPHA2, LSG1, BUB1, H3-3B, AC012366.1, SLC35B1, RNF5, RAD54L, ZNF529, POLR1G, KRT6C,
FKBP1B, KCNJ2, KHDC1-AS1, UBL7, PIGU, ABHD14A-ACY1, PTGFR, ANKRD20A3P, ABCG1, GON7, MRGPRX4, ALDH1A3-AS1, ZNF331, EMP1, AP000692.2, ZXDC, GPRC5A, SRP14-DT, DIXDC1, UTP23, ENSG00000204860, SMIM19, ENSG00000243974, ENSG00000217159, MAPK9-DT,
ENSG00000270136, RBM38, POLG2, TENM2, CYB5A, HEXIM2-AS2, ACAD10, ADGRG1, KCNS3, PTPRU, RAB8A, CSKMT, AL663074.1, ZRSR2, AL442163.1, CFAP97, EAPP, ENSG00000237637, ZNF829, DNAJB2, LEMD2, HIGD2A, CCN4, EXO5, TP53INP1,
DAB1, MELK, ANXA2R-AS1, CNBD2, NLGN1, CCDC24, ENSG00000265028, NSD3, TASP1, SSBL5P, CLDND1, ZNF649, ENSG00000267750, MTMR7, NAGS, ATP1A1, ZNF83, TTC29, RAB3GAP2, CD59, APLF, ENSG00000244560, PLEKHH1, LINC02015, PARGP1,
HOXA10, THAP3, AADAT, MIR4674, ZNF687, CCDC18, MIR5188, ENSG00000279114, SFT2D3, NARF, FSIP2, FXR1, LYPD5, ENSG00000180071, PSD4, CHML, RWDD2B, C17orf58, AL009181.1, AL049796.1, FAM171B, TMEM183A, TNFRSF10D, ENSG00000269859, LATS2,
MYL12A, ENSG00000228288, NOL11, EPS8L1, BASP1-AS1, ENSG00000262691, AC124276.1, BHLHE40, RMND5A, CPLANE1, MSANTD3, PRKAG2, NABP2, SEC16A, ANAPC7, PMF1, MALSU1, MLEC, UGGT1, WRAP73, CLN5, PTK7, LOC124904411, CFAP57, MAPK6,
LOC100130612, ENTPD7, AC015813.1, SSTR5-AS1, PPA2, EBF3, AC106739.1, AC087623.2, WWTR1-AS1, AL358473.1, WRAP53, LINC01143, EHD2, RAB40C, MRPS24, ENSG00000267530, ZNF189, CCDC121, ANKAR, NDUFB2-AS1, SNHG7, RPN2, SLC16A14, AC026803.2, CSTF2,
TTTY14, CACUL1, MTF2, IFNAR2, GNAZ, MAN1B1-DT, PLAAT3, ANKRD44, SNORD55, AC008443.4, STX4, HSBP1, EMSY-DT, DENND5B-AS1, LSM14B, RGS17, RRM2, ENSG00000227790, USP1, PLCXD2, ENSG00000226355, TSNAXIP1, DHRS7, PLA2G15, ENSG00000245958,
ENSG00000183674, FRG1BP, COL9A3, PLPP1, FASTKD5, SLC66A2, NCOR2, MACO1, AL513314.2, TMEM80, MOB3C, CREM, PDLIM1, SIPA1L3, LBX2-AS1, C4orf33, ISY1-RAB43, IL6ST, SLC16A5, CHAF1A, AL583722.2, MIR4505, CDC25A, RN7SKP192, AC001226.1,
SMARCAD1, USP53, ENSG00000267002, AC116025.2, AL049597.2, SLC37A3, ATF6, ENSG00000268133, ING2, DTX4, EDEM2, MKKS, ENSG00000258924, ENSG00000272523, S100PBP, ENSG00000244619, TIPIN, ATAD1, STRADB, PYCR3, AANAT, SETD6, MDH2, WRNIP1, CRYL1,
API5, PHLPP2, AEBP1, ZNF41, LOC392145, AC020928.2, PHF12, ANO8, RSPH1-DT, TSC1, DHX32, LACTB2-AS1, ARMC10, IFRD2, CCDC15, ENSG00000280157, AC008060.2, MYOM2, SERINC3, ZBED8L, TOR4A, RBM33, TUBD1, MIR7-3HG, AL020997.2,
LINC00327, MOB1A, PRADC1, ENSG00000274259, PARK7, ENSG00000259010, FKBP4P6, RIPOR2, RFX8, RINL, SYNJ2BP-COX16, PHIP, COQ7, UBR5, ARHGAP4, NIPAL4, APPL2, TPRN, LRMDA, AC005486.1, ENSG00000260338, AP3B2, SMG1, EIF2AK2, ZNF142,
WDFY3-AS2, SCUBE2, ARL3, VPS29, TAF12, EXOC3L1, AP005264.1, ENSG00000271380, KIF23, TATDN2, AC012150.2, CHD1L, FKTN, MIR4470, PPP4R3B, FBLIM1, CLGN, U2SURP, SYNGR2, LMAN1, PCSK6, UFC1, RCC1L, TM4SF4, ZNF213,
AKAP8, RPS27L, AL591222.1, LONRF1, SMAD7, SLC31A2, AP001970.1, CDC26, BCOR, SFR1, ENSG00000264920, LOC124900275, TRAM2, ENSG00000248740, OGFRL1, AL353622.2, SH3TC1, CLU, ADAMTS7P3, FSD1, LINC02541, MRM2, ENSG00000263917, ESRRA, WDR86-AS1,
CFAP52, SLC46A3, MRPS9, THEM4, LOC105371062, AC009961.1, ZNF600, LRP11-AS1, ZSCAN12, RPL8, LRRC37A6P, ARFGEF2, ANKLE2, ZNF778-DT, LYRM9, RPL18P11, ZNF527, MPV17L, NDUFA10, FAM227B, RPL10, LINC02593, ENSG00000239793, ENSG00000257126, DENND6A-DT,
CZIB, PKIB, MAN2B1, PPP1R26, AC135050.5, GOLGA5, LRRK2, AC079336.1, PRKRIP1, ZNF628, MRPS35, RCAN3, SPICE1, UAP1L1, TMEM150A, ZNF256, ENSG00000249673, WDR43, RBL1, FRG1HP, SARDH, RAB5B, HES6, TAF1A, SMG8,
AP2A2, ZMYM4, LOC124907725, LYPLAL1-DT, FBXO46, TTLL11, UHRF1, NUPR1, DMKN, CDK11B, DYNC1LI2, RNF213, TRIM52, CDRT15P3, MAST3, DIS3L, ENSG00000250770, TSPO, KCNC4-DT, AC073896.4, DYNC1H1, PRKCSH, MIR4295, PLEKHM1P1, MAPK14,
AURKA, RTL10, SPX, NECAP2, ATP5F1E, USB1, SLCO5A1-AS1, ENSG00000184220, BCL7B, ENSG00000271991, R3HCC1, LOC100132857, ZC3HC1, ENSG00000217825, CBX2, RPL17, CPB2, ENSG00000245261, ENSG00000250202, RABAC1, ARFGEF1-DT, ARF1, LOH12CR2, GSDMD, C1orf74,
MTERF3, ATP5F1C, ENSG00000259023, ENSG00000246263, NUTM2B-AS1, TMC6, SPINK4, CHTF8, KCNK13, NAA25, RAPGEF5, ENSG00000063587, AL353747.2, RNF8, M6PR, UBE2D3, RNF138, AL138762.1, CEP192, PPM1G, TBC1D5, NFATC3, IL1R1, HSF1, RNU6ATAC32P,
AL033528.2, HSP90AA1, ENSG00000273184, WDR45, PLPBP, ZNF684, AC092675.1, AL807740.1, SLC66A1LP, AC005280.1, STT3A, AC010735.2, SALL4, ENTR1, VXN, ENSG00000259712, ACOT13, RBM24, GFOD3P, AC087752.3, ENSG00000267385, ENSG00000270876, RPS15A, MB21D2, ANAPC16,
LINC01960, MAPK3, ENSG00000235151, POLR2L, CCNE1, ZNF451, ACSL1, RNF181, LUC7L3, SNHG20, ANAPC15, A2M, ACAP2, ITGB1BP1, ENSG00000257252, SPRY2, ZNF57, PSMD14-DT, PPARD, TFAP2E-AS1, THOC7, TSSK6, PCDHB2, ENSG00000064489, ZNF234,
RN7SL832P, DLEU2, ENSG00000229539, PLXND1, CDH13, ZNF205, CUL3, ROR2, SAFB2, ZNF653, WEE2-AS1, GPSM3, ARHGAP31-AS1, KLHL35, KIF2A, DCHS2, EIF2AK1, MATN1, SMARCA1, ARRB1, CRAMP1, ENSG00000225675, ENSG00000278050, GK, ATP6V1H,
ENSG00000261759, ENSG00000246898, CD274, FOXK2, C12orf74, CFDP1, CASC2, TTLL1, CARD10, SPARC, RBM5, VPS33A, FOXJ2, PSMD9, MSANTD2-AS1, SMUG1, NUP155, LIN37, LOC105370455, MST1R, ABHD16A, MAP2K6, MAP2K7, ENSG00000271576, RAB5IF,
ARID2, AL160035.1, FDPS, YWHAE, RPL13AP27, ZNF688, TBPL1, CPT1C, ZC3H6, HMGN1, CYP26B1, ZNF354B, PHKA2, TPM3, UNC5B-AS1, STK32C, WDR27, SNX8, OSER1-DT, LOC100420879, ENSG00000230555, FAM161A, PFDN2, GCFC2, ZNF277,
TSPEAR-AS1, LINC02899, AC080188.1, ENSG00000282996, PCSK7, TUSC3, GALNT2, AL357500.1, SLC22A31, ENSG00000267598, VPS13B-DT, COL21A1, ZNF530, DUSP9, ENSG00000260342, ENSG00000224680, UBXN2A, LOC100128362, TNIP2, C1QBP, CWF19L2, MDM2, PHACTR4, CPED1, RPS27A,
ZNF717, ANKRD36C, AFG3L2, MT-TS1, ZNF141, GNG4, LYPLAL1, FBXL4, TMEM229B, LINC02569, NFATC4, TRMT2A, NBAS, RN7SL385P, ENSG00000272259, TRIM28, AL031848.1, AL357078.1, PLOD3, FABP5P3, ANKRD39, TCEA2, CHCT1, SLC61A1, IGFLR1,
CASP8, LETM1, SLC35G2, MIR638, UBE2J1, NFIB, SELENOK, RNF39, ENSG00000278896, MPPE1, IL21R, PSMC3IP, FOXN3-AS1, TUBB, H2AJ, RPLP1, DCDC1, EIF2S3, HP1BP3, SC5D, AC008622.2, VSIR, YPEL2, AC023509.3, TIPRL,
LMF1, MRPL41, AC068580.1, RMDN3, LRRC32, DAGLA, SIRT3, HEATR5B, NTAQ1, DCAF8, ENSG00000279613, LCLAT1, TEAD1, VIRMA-DT, NOXO1, ZNF28, CDK5RAP1, ZDHHC6, LOC101927839, WDR35, AC026202.3, SLC43A1, MIR5687, ANKRD1, RCC1,
DRC8, LACTB2, LIMS2, RTEL1-TNFRSF6B, KANSL1, STX1B, AL133346.1, DHRS4L2, RBIS, VEGFA, TRIR, IRF3, PLG, ARAF, OBSCN-AS1, LUC7L, MAPK8IP2, AL139424.1, CITED4, LOC124904917, OR7E14P, LDHD, AP001432.1, FAR2, SDHAF4,
ENSG00000273472, ZNF32, CDT1, NEGR1, LIN52, ARL5B, PTPRS, CMTM1, RRAGC, SHBG, ENSG00000232380, SDHAP4, GALE, AL109614.1, DHH-AS1, ZNF143-AS1, ARL4C, RPAP2, PA2G4, ZNF528, ENSG00000251535, YBEY, TMEM18-DT, TM7SF3, RALB,
SLC25A24, MFAP3, PHF19, ARMC7, XPR1, RANBP6, RPL34, TSPAN4, AC073050.1, DNAJC6, ADGRF3, AC118553.1, ATP5PF, DNAJB9, SRF, ZDHHC17, ENSG00000223935, LRP3, CHRM3, SPRED2, TBCA, ZNF629, PARN, CGN, CACNB4,
CPZ, RNU6-599P, MSL3P1, DLL3, SMIM13, NAIF1, SCRN3, GLI2, SON, ENSG00000225969, NR2F2-AS1, COIL, LURAP1L-AS1, PSPH, ENSG00000271180, PCF11, SLC9B2, DDB2, TNFAIP3, SNRPA1, GDAP1, GATAD2B, FAM87A, AC079305.3, AIG1,
FAM114A2, GOPC, TRAM1, CPQ, LRIF1, EEA1, C6orf141, TRIM16, ADAM28, WDR81, NUF2, RBBP5, SPINK5, NLRC5, AP006219.1, ETFDH, GRIN2A, TPR, NT5C, MAP6, DOK4, FRYL, ENSG00000233246, MIB1, ERICH6-AS1,
USP27X-DT, CTDP1, ENSG00000272752, PDE4B, ENSG00000258989, BIN1, SF3A2, AC099508.2, SERF2, PMEPA1, LINC02958, PIGV, ORAI3, PFAS, CRYBG2, NAB1, RBM23, NOTCH2, MYEF2, DUSP13B, TBCD, GPHRA, CDK1, AC020659.2, ENSG00000215154,
SNX1, SLX9, HTT, SNORD58B, PTMS, YME1L1, BSN, AP003119.3, SGPP2, CD74, RBM18, IQCN, MEMO1P4, CELF1, ENSG00000167807, MED14, ITCH, DCLK1, PANX2, ENSG00000215802, CCDC30, PLEKHD1, S100P, BLTP3B-DT, ENSG00000253603,
DUSP28, RALGDS, S100A9, LRR1, ENSG00000261553, PPM1K, COQ8A, SLC29A3, ENSG00000219294, PRMT3, TBX21, PDCL, MAML1, SDCBP2, MBL2, PFDN1, SCML4, FBXO31, NALT1, RNU6-2, LINC02377, SPMAP2L, SNHG8, RNU6-8, GLYR1,
ENSG00000233871, HNRNPA2B1, RIPOR3, CST13P, H4C5, XYLB, RPL37, DCAF11, ENSG00000227262, EDRF1, DDX43P3, PRPS2, RNF128, BRAT1, ENSG00000280571, ATP6V1D, WBP2, ENSG00000213770, RECQL, NDRG2, TTLL7, MT-ATP6, SUSD2, SNORD43, WDHD1,
ATRAID, ENSG00000203497, DYRK1B, MTERF1, CA5BP1, H4C12, LINC01770, ADGRA3, ZFYVE9, ENSG00000277142, NME1-NME2, GMPPB, TULP4, FGD6, MLH1, KHDRBS3, AC023790.2, AL359182.1, ATP6V0D1-DT, ZNF787, AC087289.2, ENSG00000282278, MPV17, SSBP4, DNAAF3,
STAT4, ENSG00000265342, ENSG00000251015, CCDC74A, TXN, UPF3B, NIBAN2, PBX1-AS1, PBLD, GLRX5, PAQR9-AS1, AL352984.1, ZNF613, KCNMA1, KIF5B, ENSG00000260537, DNA2, ISY1, ENSG00000237753, LINC02875, ENSG00000271853, AC016526.4, ENSG00000240063, CAMK2N1, ATP13A3,
DDIAS, SLC28A1, DNAJC8, NBPF3, ENSG00000252211, TMEM220-AS1, GRK4, NEDD1, CTDP1-DT, DDX3Y, UBE2E3, ETAA1, FAM32A, HNRNPL, FBXO4, MRPL12, LINC00334, MED12, HEATR5A, AC010980.1, ZCWPW2, NDUFS3, AC016257.1, KYAT3, FGGY,
DYRK4, NDUFV1, ENSG00000255292, FHIT, ENSG00000279430, SNU13, FZD7, POLR2F-AS1, CHIC2, STAU1, MIA2, MIR1915, ZNF232-AS1, AP000944.1, AC093459.1, ITGA9-AS1, MC3R, PRDM1, ENSG00000223653, YBX1, RRP15, ATF6-DT, SLC25A42, ADSS2, AC100778.3,
TPRKB, SIRAL1, LINC00957, ZNF546, WDR45B, VWA7, IFT52, ATP4A, TSSK3, PLEKHJ1, C2orf92, ZNF433-AS1, MRPL19, H2BC26, FAM149B1, ZNF362, TINAG, SLC2A5, A1BG, TSTD1, TMEM98, FAM86GP, CANT1, PGAM5, FAM76A,
AL138895.1, AFF1, NADK, C22orf46P, MARCHF7, RN7SL363P, DNAJC27, SET, FABP3, LRRIQ3, ASAH2B, PFKP, ACOT6, NDUFC2, LCMT1-AS1, PIGL, TUBB2A, RNF146, DCAF4, LAMTOR2, STK40, POLD1, ABCA11P, RPL30, LPXN,
B3GNT4, FSCN1, MTFP1, TACC3, PHF23, TMEM44, BAMBI, KIAA1671, LINC02817, KCNIP4, CHKA, ENSG00000231711, HNRNPDL, AL592402.1, HADHB, SLC7A11, ZC3H3, CCL7, COX6B1, ENSG00000257355, STARD3NL, LSM8, IL10RB, SCAI, CCDC181,
RBM3, MORN1, ENSG00000226604, ARHGAP31, IFT74-AS1, SOX12, CATIP-AS1, ARSD, CAST, TMEM244, AP1G2, MOGS, CDC20-DT, SNRPF, ZFP36L1, ENDOV, PAX6, BEST1, AC005529.1, CREBBP, LOC105373974, ACOX3, ENSG00000163602, ST3GAL3, ENSG00000246250,
AK1, ST3GAL6, PDIA4, PARL, ZFP14, MESTIT1, ENSG00000228323, ME1, DNAJC28, POU5F1P3, ZNF101, AHDC1, SPTLC2, TRAPPC10, USP5, NT5C3A, MIR6090, MICALL1, NUBP2, AL034376.2, USP46, CCR1, PYGB, TPM2, ENSG00000248621,
NKAIN4, TRUB1, GAMT, CISH, CYP26A1, ENSG00000255508, HMGN3, TRIM15, CPT2, CBLL1, RAMAC, RPL39, AMBP, NOM1, SOX13, PPP6R1, ACADVL, CLTC, MTHFD2, ACTN4, BRD3OS, ENSG00000259319, TRMT1, IDH1-AS1, PCID2,
NRXN3, RSPH14, R3HDML-AS1, AP000879.2, ZNF408, BCL6, LINC00853, HLF, RBBP6, MARCHF6-DT, SLC39A6, CHCHD6, AC009812.1, POLR1HASP, MAGI2-AS3, ENSG00000253172, IFNGR1, C20orf141, KMT2D, GSTA4, IKZF3, CCDC85C, SMC2, SBF2, ENSG00000253330,
SMLR1, PRLHR, ENSG00000276609, LINC01605, EPCIP-AS1, FRAT1, EMC8, PLAU, ENSG00000254860, CEP170, TYMP, AL356488.2, KLHL27, EHD3, ENSG00000258186, PPP1R15B, PLEKHA8P1, FAUP4, IGFBP7, FANK1, FANCD2, GTF2E2, DNAJC22, RAB11FIP5, ENSG00000258990,
SAT1, DEGS1, NR1H3, RPL7, ENSG00000226564, IRF2BP2, EFCAB7, TNFRSF10B, CDK12, DPYSL2, ADD3, PPP2R1B, STK35, CDK2AP2, NOD1, LINC01909, ENSG00000280890, DPY19L4, DIAPH1, TECPR1, TEX30, MIR9-1HG, C4BPA, PPM1B, ENSG00000278999,
DHDDS, AC018866.1, NDUFA2, ATP10B, ZNF554, MTSS2, SIPA1L1, MIR4515, DNAJB5-DT, FAM168A, SMARCD3, POLR3F, DCAF12, PEBP4, ENSG00000280717, SYNE2, LINC01843, ZNF639, BTG2-DT, PHF10, ZC3H13, ACTL6A, ICE2, UBE3C, SH2B2,
ENSG00000276141, PABPC1, B3GALT4, PDP1, PHF3, LOC101929073, PIP5K1B, SESN2, PPP2R5A, SCD, IRS1, SCMH1-DT, MELTF, ZFTRAF1, INGX, MTMR9, OTUD1, PSMA4, CLDN6, NELFA, PAPOLB, G0S2, NIPSNAP1, DGCR2, CDC50A,
ENSG00000242073, TSPAN33, STXBP2, BRF2, SATB2, KCTD11, GPER1, CCNDBP1, LOC101927259, WASHC2FP, SLC26A2, EVA1B, TMEM9, ATN1, DEF6, MOCS2, ENSG00000234383, ZNF415, NAE1, DARS2, RGMB, CCDC88C, CSRP1-AS1, ENSG00000254929, RAB3A,
ACIN1, AL161785.3, PLCG1, GBX2, AL512598.1, WARS2, ENSG00000258325, AD000671.3, ENSG00000230769, MSMO1, ZNF468, TINAGL1, CARHSP1, TLL1, SLC35H1, SCN1B, ATAD2, LINC02249, GNPNAT1, SNRNP25, WNT2, AL359878.1, PGAP2, CTBP1-DT, EIF3FP3,
TMEM248, CHPF, ENSG00000230385, TMED10, IRF7, RNA5SP40, DDX19A, NKX2-1, GLE1, FBXL13, SNX19, PAQR9, EVI5, FBXO34, SUGT1-DT, SFXN5, COL17A1, DNAAF4-CCPG1, BBS2, GPC1, PRKCQ, NHSL3, FOSB, ELMO1, PPP1R12A,
XAB2, EMC7, FAM221B, SLC44A1, ZNF699, CRYBG3, EEF1D, SRSF2, PDXDC2P-NPIPB14P, ENSG00000188365, USP9X, BARHL1, ST20, ZNF830, PHAX, C3orf52, AAK1, ENSG00000279691, ZNF30, TEAD3, TEX2, KIF3B, SLC25A46, PMS2P3, ALG14,
TMEM39A, ENSG00000251802, DNAI1, EIF1AD, SCN3B, HDAC3, FXYD2, AC007663.3, NFKBIE, RSBN1, TTL, ENSG00000269054, AC015726.2, PARP8, HSPA9, HS3ST3B1, DVL2, STOX1, NIFK-AS1, ST6GAL2, MKRN3, ZDHHC2, SOX2-OT, RPS4XP16, ATP2C1,
CD44, TAF1A-AS1, EPM2A, HOOK2, YTHDF1, ZNF766, LAMB1, CCDC8, ENSG00000233117, ENSG00000255465, ENSG00000213453, GSTZ1, ANGPTL4, COPB1, NAA20, COL27A1, ZNF511-PRAP1, QTMAN, SPTY2D1, KCNS2, PDZD2, ULBP3, AL158835.2, ENSG00000218180, ENSG00000257921,
ACOT8, RPS6KL1, EP400P1, ZNF774, HIPK1, ENSG00000280139, BSN-DT, MED13L, ARHGEF17, ATG12, SRRM3, CD99L2, ENSG00000237166, Telomerase-vert, ENSG00000279609, PTPRG, AC004869.2, XPOTP1, ENSG00000218363, BBIP1, SMS, RAB18, CAMK2G, FOXC1, ATP5MC3,
MFN2, ZNF12, NDUFB6, MRPS6, RBM14, GFOD2, TIPE1, AC138393.3, AP003306.1, TAB2, UBE2K, ATP5IF1, SLC35D3, SLC35G1, ENSG00000264187, MIR4435-1, ENSG00000250622, LNCOC1, CYTOR, SPATA12, CPSF6, KIFC2, RAB4B, RNU6-952P, HORMAD2-AS1,
U2AF2, AL359258.2, GOT1, GPATCH2, CYP20A1, ATP1B3, CASK, LRRC41, GDPGP1, AAAS, LANCL2, ATOX1, CRACDL, SUMO3, TEX22, HOXC6, CIC, ENSG00000214265, AL139099.4, SNX5, FAM47E, H2AC13, UBE4A, EEF1E1, CXXC5,
FASTKD1, ENSG00000280132, DNM2, URM1, SFXN1, SSBP3, DSP, TBC1D22B, NSG2, LTBP1, CHST11, GOT2, LOC101929698, WBP1, ME3, ERBB3, FAM156A, SYBU, ENSG00000185960, TERC, SMIM7, SALL1, SOX10, MBLAC1, LNPEP,
MGST1, LOC100420347, MEF2C, ENSG00000204352, EEF1AKMT3, STIM1, MIMS1, AC093010.2, HMGCL, BIVM, PARPBP, TCP1, SMIM22, RB1CC1, ZHX3, RPL10A, CENPB, RAD17, ENSG00000253882, PPP1R3D, L3MBTL1, TREX2, TNPO1, SPCS2, KLLN,
SNORD114-20, ENSG00000279320, EIF4G2, PKIA, MRPL50, ACTR3, PJVK, EMBP1, HIRA, MCRS1, EEF1AKMT2, STING1, WNT2B, BCKDK, AL356652.1, C17orf100, HDHD5, AL731577.2, CTNNAL1, SCNN1G, RNU7-30P, ZFHX4, SRC, NCLN, CAMSAP1,
ATP6V1G1, AC091212.1, TRAPPC1, LYSMD1, MPC1, FZD4, COX8A, ENSG00000226553, ZNF585A, TBC1D14, AL358472.4, AMMECR1L, RAB11A, RPS5, ADAM15, ENSG00000271880, HECW1, MORN5, LOC107986277, SUGP2, TSG101, LOC124900267, DYNC1LI2-DT, PCMT1, SPATA6L,
COPS7A, SLU7, RPS15, DNAJC25, AC013726.1, VCL, FAM24B, ARGLU1, RASGRP2, DDIT4, LOC124903629, ZNF770, FICD, MRPL45, AC073046.1, IFFO1, RIOK1, JARID2-AS1, ENSG00000230570, ADAP2, DTYMK, RAD21-AS1, NIPA2, DGAT2-DT, NDUFA6-DT,
SLC19A3, ASB7, PRSS27, HMGB1, ENSG00000279956, ENSG00000273654, EBF4, PLD4, ENSG00000237525, LRRC45, ARFGAP2, ZNF81, MRPS14, TMEM198B, RPSAP31, LEPROT, ENSG00000236698, ENSG00000269303, ZNF579, HSD52, LINC00662, EBI3, FIP1L1, LSM5, NOL6,
IL6, ENSG00000254286, CFAP20, MADD, LINC02961, HCRTR1, RPS20P28, WEE1, TAF9, STPG2, RGN, GLIS3, TMEM97, VRTN, ZNF184, SAP130, ENSG00000279884, ENSG00000237580, ZFYVE28, KANSL2, GRIFIN, TTC21B, PRDM15, SOS2, ENSG00000256643,
ANKRD42-DT, ENSG00000242147, H1-9P, USP38, NDUFB11, ZNF605, SVIL, SPIDR, SLC22A23, UBE2Q2P6, TRIM59-IFT80, UBE2D2, SMARCC2, AL023881.1, ENSG00000263293, ZNF7, ATAD3B, DPH1, DHX33, CFAP73, ENSG00000232807, CCDC13-AS1, SOD1, TSNAX, ZFP69B,
BAIAP2L2, CENPBD1P, TTC39A, CD248, TDRKH-AS1, IER5L, OVGP1, ZNF528-AS1, EEF1AKMT1, ELAVL1, TEX10, FAN1, XPC, ENSG00000248587, POLR2F, BZW1, AP001007.2, RUNDC1, THG1L, HYI-AS1, TBC1D24, C9orf43, TNIK, ZNF436, NDST1,
FBH1, KLHDC8B, ALDH1L1-AS2, C1QTNF6, YIF1A, ZYX, DKKL1, F11, ZNF324B, ENSG00000255790, ENSG00000232273, CSE1L-DT, SPA17, RPL36A, SLC2A6, HBS1L, SLC38A2, RNVU1-3, TAF6L, PRXL2C, AC073314.1, SUPT20H, LINC01484, CMTM6, ENSG00000258957,
ENSG00000235214, SYTL1, CACNA1E, DNASE1, ZFR, ENSG00000259342, NDUFA13, FBXO22, SLC12A9-AS1, MGST2, LINC02259, EIF3D, ENSG00000254481, ATP10D, ENSG00000272617, XKR8, ZNF22-AS1, RABL6, SLC6A6, TSFM, TTYH2, HS3ST2, OLR1, AC013451.2, PRMT7,
PSMA5, TENT5A, TSEN34, MATR3, XRCC1, TMEM266, MFSD8, ANKHD1, MIR6821, ARHGAP45, FGF9, H2AC20, KIAA0825, DDX10, CCDC106, CTNND1, PKLR, BOLA2P3, IL5RA, ENSG00000235910, PALLD, CAMK4, AC009560.1, AATF, CCT8,
TMEM169, SEC13, CBFA2T2, LRRC27, GSE1, B4GALT6, AC011815.1, ARL6IP1, RPS25, METTL17, LZTR1, PAFAH1B3, TAB3, RPS14, SIDT2, SNED1, NR1I3, EPB42, BLOC1S2, ARF4, CPSF2, AC007029.1, ENSG00000268744, DLX2-DT, SNX15,
EXT2, LINC01778, PPP1R12B, AGO2, ASNS, DDHD1-DT, PRIM2, PPP1R42, TUBG2, LGR5, SEMA3D, NUDT16-DT, PPP2R2A, ADAM22, MPI, COL12A1, EGILA, NBPF25P, SASS6, ZBTB7B, METTL22, NUCB2, SCARB1, ENSG00000249650, FAT4,
AC007991.3, GCNT3, SIK3, ENSG00000271855, NCOA5, ENSG00000214455, CENATAC, AC084809.1, ENSG00000203321, ENSG00000177822, NSMCE1-DT, RXYLT1, MT1H, ENSG00000279393, FH, PCNX4, LOC101928796, AHSG, ZNF703, SNRNP27, GRK3, AC040914.1, ITFG2-AS1, HS3ST6, SURF6,
AGPAT1, PC, ENSG00000262583, ENSG00000273155, INCA1, CHMP3, ACTN3, BASP1, SP4, GDF5, AC087623.3, COX14, AC010654.1, MIR320A, ENSG00000280893, ENSG00000283263, MIR4999, ENSG00000164053, MIR3912, ENSG00000271002, AC096745.2, FUBP3, BCL2L2-PABPN1, ATF7IP2, PRSS16,
CSGALNACT1, RNU6-927P, TSHZ1, UBE2E1, ZNF174, AC017083.1, FOXD1, CCDC107, CYTH3, TCF12, TMEM123, ENSG00000259066, MGAT5B, DRC4, ETF1, ENSG00000172014, MIR762HG, RABEPK, ZCCHC18, OPLAH, RABL2B, LRRC7, VAMP3, ARMCX5-GPRASP2, ENSG00000283156,
PRSS23, SNRPF-DT, ZNF398, ENSG00000241146, TBC1D4, STARD5, POLM, EP400, FYN, MORN2, MIB2, POMK, POLDIP3, LOC107984948, AC134682.1, ENSG00000227946, RNU5F-1, INTS13, ZNF223, ENSG00000229388, DSG1-AS1, WNK4, LINC02944, TMEM161B, TBX2,
TRBJ2-7, ENSG00000235501, ZNF786, KLF5, MIR3926-2, LIPC-AS1, PRDX2, S100A2, ZMYM5, TMEM167B-DT, ADRB1, USP25, FAM229B, RNF175, ATXN7, HCG15, AC004156.1, TM2D2, RNF130, DDX11, ZNF143, SPATA6, LINC02863, HRAS, AL137802.2,
AC005696.1, ENSG00000235408, AKIP1, APBA3, SLC25A5-AS1, SIDT1, LOC645967, CRIP2, LYSET, TRNT1, PSMA7, WDR37, CSRNP2, LOC124900270, ING4, ST7-AS1, NXPH1, FTCDNL1, TACC2, DGKE, AC051649.1, TMEM105, MAST4, ATP6V0CP3, FZD6,
RNF216P1, PCDHGA8, GPR19, PRODHLP, PPP1R13B, LMNB1, ENSG00000234041, AC083880.1, SLC25A5, AC010333.3, RP2, ZKSCAN2, KLHDC3, GMNN, RPL37A-DT, UBA6-DT, SRP19, ASPSCR1, OSER1, IP6K1, ENSG00000231466, ZRANB2-DT, AC005920.4, HNRNPU, ENSG00000268061,
ENSG00000231808, FBXO17, FLJ46284, GALNS, NUP43, CDK16, SPMIP4, INPP4B, PMPCA, ENSG00000267322, ENSG00000269749, DTD2, TSPAN32, STK33, ENSG00000213133, LMNTD2, SOX9, BTNL12P, G2E3, IGF1R, LRP2BP, ENSG00000258982, LINC01585, MTUS1-DT, ABHD15,
CIAO1, ENSG00000251682, PRRT3-AS1, EXOC3, PIF1, SPAG1, ENSG00000262810, MAP3K1, ZNF227, SPATA1, PTPRF, PRR15, SAXO5, NAA30, MIR4525, LINC02410, SERPINF1, ZNF878, CDKL5, GPR6, BLOC1S4, SERPINA13P, BTNL8, HEXA-AS1, HSPA12A,
KRT10, MAGEF1, SNORD3J, AP005329.3, PNN, RANBP3, PLEKHO2, RTEL1, ERGIC3, ADCY3, BAG4, RNF25, PIM2, XPNPEP1, TNRC6A, ST7L, AC127002.2, ENSG00000259826, MMAB, AEBP2, RNPS1, TMCC1, ENSG00000238150, CCDC144NL, TSPAN8,
TMEM52, PIAS4, FIGNL1, NFE2L1, TNFSF12-TNFSF13, LRRC59, TAF8, ENSG00000203709, FLVCR1-DT, CFAP99, TRAPPC3, APPBP2, PLCB3, UXT-AS1, FAM86HP, RAB9A, AC004233.2, JMJD7-PLA2G4B, PCDH1, ZNF561-AS1, RAD52, SNX10, DDX19B, PHLPP1, GAR1-DT,
PDGFD, CRKL, ENSG00000278934, WSB2, LMX1B-DT, TKT, DUSP23, NKAIN1, AC111149.2, AC254633.1, MIR6771, TFRC, AQP1, GGA2, ABL1, POLR1E, HYCC2, SLC31A1, MAGI2, ZNF23, RHOG, FAM114A1, AC145285.2, DLGAP1, EIF3H,
PDCD11, ENSG00000257878, AC005229.4, ZNF440, NBPF12, AGFG1, LINC01411, LOC124902453, SAXO6, TM9SF3, ENSG00000204429, PTPRH, FBXL9P, PPP3CC, HUS1, ENSG00000231856, RASSF1-AS1, AC006213.2, MARCHF5, CD47, AC121761.2, MARF1, PPM1F, HACD4, CIAO2A,
ZNF606-AS1, BPIFB2, AL132801.1, RNF32, AC098934.4, MIDN, PNMA1, USHBP1, CWC22, TONSL, ENSG00000263212, ZNRD2, ORM1, KDM1A, RN7SL32P, XTBD1, BATF3, SKP1, AF111167.1, LINC01278, FBXW8, ENSG00000215512, PAK1IP1, WHRN, ABHD12,
ENSG00000280326, NR6A1, ENSG00000245904, RGS12, TWF1, LPCAT3, TCF25, SLC25A20, GADD45B, TMEM144, COX5B, ST8SIA5, ZSCAN29, ATXN2-AS, ATF7IP, MT1M, ZKSCAN4, KCNJ2-AS1, ENSG00000176700, SCAND3, YTHDC2, ZBTB49, EMC1, ENSG00000229647, UTP4,
PRXL2B, BCAP29, WDR55, SLC6A3, XRCC6, AXL, LUCAT1, NPHP3-AS1, LAP3, ECE1, CD151, NSMAF, ITGA3, AC100793.2, TIMM10B, AL390816.2, IFITM2, PVT1, SLC36A4, RAB33B, RUSF1, HGSNAT, SERPINI1, MIR4479, HOXA-AS3,
PAK2, TTC28, PDIA6, NTNG1, PCSK1N, AL136309.4, TEAD2, RETREG3, CD55, TIMM23B, NFRKB, FAM110A, SLC37A4, TGS1, NOB1, MIEN1, YOD1, DHRS4-AS1, FARS2, LOC124906195, LOC105370792, AL139412.1, ENSG00000240524, RERE, GHDC,
MKRN1, SLC25A36, AL359643.2, METTL2A, TMEM165, NUDT22, CLUL1, ENSG00000261130, AC004854.2, KLHL7, CNRIP1, RUNX2, ZBTB41, RNF41, SHOC2, SLC16A1, MLST8, C1orf167, ENSG00000256966, ANKRD24, DNMT3A, H2AC4, LOC107985532, SETD1B, DRG2,
SLC4A4, FAM157A, LBX2, ZFYVE26, C1orf226, CRACD, ARF3, PACSIN3, H2AZ2-DT, SIX5, TIMM44, INPP5F, BUB1B, C1orf21, RNF13, HYPK, DBT, L3MBTL2, MEG3, NOMO3, SMPD4BP, AP000769.2, CAPN10, LINC01038, GDAP1L1,
RAD18, NKAIN2, FSIP1, GNG10, AC106874.1, TM2D3, BLCAP, HSDL2, PPP1R12C, RPS21, DMTN, TMEM14A, INAFM1, CDC42EP1, ENSG00000240790, MIR3176, COPS9, USF2, ENSG00000196096, AKAP5, ENSG00000228507, FGF22, RPS12, GRM4, ENSG00000273812,
AC019197.1, CKMT2-AS1, MIR17HG, PRDX5, ENSG00000258748, BCKDHB, BUD13-DT, PDXK, CHRNB1, LOC124904048, FAM184A, ENSG00000277653, TRUB2, TMX1, RNASE11, ENSG00000279488, GIPC2, GALNT4, RPP38-DT, ZNF441, YIPF5, ENSG00000237021, ULK4, GPBP1L1, AC087239.1,
GXYLT1, PART1, KGD4, MIR3124, FCHO1, GPR63, EXTL3, ARHGDIA, ITSN1, ENSG00000251204, ENSG00000227288, RASSF3, CPSF3, ENSG00000235663, AF129408.1, DNAJB6, RBM7, SELENOW, SECISBP2L, CHIT1, CDYL-AS1, NFS1, PRORP, DNMT1, SLC33A1,
AJUBA, GTSE1-DT, ANKUB1, CBR4, ENSG00000280104, RMDN1, MRTFA, SERBP1, MTX3, MIR1224, AP000350.5, ZNF121, VWA5B2, MICU1, KCNK6, SYNGR4, ENSG00000249240, ENSG00000253720, CDC37, AL354919.2, RRM1, ACTG1P25, PPIH, HDIP1, RN7SKP175,
HARBI1, C8orf82, ESD, ATP5ME, LOC124906712, SLC60A2, ENSG00000272146, CALHM5, ECHDC2, DDX59, POLE2, ILF2, SPTBN5, ALKBH2, TGM2, RPL22L1, ZNF200, NES, AC010198.1, RASGRF2, TSNAX-DISC1, SYVN1, ZNF789, AC006159.2, WDR87,
SSUH2, HID1, MIR191, DMXL2, CYSTM1, AP3S2, MEAF6, ENSG00000240050, RAP2B, CEP170B, MOCS2-DT, RAC3, AP000347.2, GINS3, TNRC18, MAPK12, RAI14, USF3, FLVCR1, PYURF, GALNTL6, PSMC5, GLT8D2, CEP290, C5orf24,
FUOM, WDR83, AL132642.1, CFAP97P1, NEDD4, NT5E, SEPTIN1, SEC62, AGMAT, NECAB3, RWDD3, SIK2, NHLRC1, POMT2, ORMDL3, FBXO34-AS1, SEC61G, ZNF77, ENSG00000225292, POLK, ENSG00000229922, PYCR1, UBL4A, WDR90, CITED2,
LOC105370802, ABLIM1, SP5, UBQLN1, LMNB2, BOLA3, SLC12A2, TMT1B, YLPM1, NLRX1, IZUMO4, AKIRIN2, SPRYD3, RHEBL1, HIBCH, NIPSNAP3B, SRP72P2, GOLGA7B, HCFC1R1, SNX17, BAG1, PDE4D, TEX26-AS2, ADPRHL1, TMEM212,
TTC14-DT, GUSBP1, PPT1, ENO3, SOCS5P5, RNF115, UPP1, ENSG00000244286, AC096920.1, ENSG00000259380, RNF43, DDX6, DNAJC14, RNF111, ARHGAP11A, GLB1L, ROBO1, ENTPD3-AS1, SEZ6, NXPE2, PSMD6, MIR3142HG, SGO1, LOC101927572, CABYR

Factor: ETV5 (ETS variant transcription factor 5)
